Organism: Homo sapiens
Source: Harmonizome dataset TargetScan Predicted Conserved microRNA Targets
Set type: microRNA
Association: target gene-microRNA associations predicted using conserved miRNA seed sequences
Measurement: association by computational motif search

Genes (224):
PHF6, TBC1D2B, ATXN1L, GARIN2, TRIM71, OSBP, TIPE2, PAQR3, UBAP1, STX12, EXOC1, DCBLD2, IL33, MAGT1, CNOT6L, RHOA, HSBP1, PBX2, CXCL16, COL12A1, WNK1, FBXO11, E2F3, C21orf91, TOX,
GRIA4, MDFIC, TSC22D1, PAWR, BIRC6, ZNF652, SURF4, RNGTT, ARL6IP1, G3BP2, BCL7A, TGIF2, SSBP2, PPP1R36, PIK3C2G, RERE, NEDD4, OTUD1, MFSD8, CSRP2, EBF2, ITPK1, PIK3C2A, CNIH2, SEC24A,
ANGPT1, SCD, LBH, ARHGEF3, AGFG1, MTOR, CCNY, GNAL, ALKBH8, PPP2R5E, TRIB1, YAP1, LPP, SELENOT, UCK2, NACC1, SMAD7, IFFO2, EBF1, PLAG1, ESYT3, SLC20A2, MEIS2, GRK3, OSBPL2,
NOVA1, CDK17, ZHX1, FOS, KCNN2, ANKRD44, SERPINE2, TNIK, SYNJ1, SEC16B, DDHD1, FOXP1, ADRB1, HNF1B, GPHN, CEP85L, IL13RA1, FGF7, SLC49A4, CD300LG, TMEM200B, STAM, SORCS1, GLUD1, NDFIP2,
NFIA, CXCL12, NRP1, KATNBL1, MYPN, SEL1L3, COPS2, DYNC1I1, RNF216, TGFBR2, FAM76B, STX11, MBNL1, ITPRID2, SOX9, TANC1, EIF4E3, PON2, SMURF2, DENND1B, KPNA1, HERPUD2, F3, GCNT2, KCMF1,
RHEB, ITGB8, ARL1, QKI, CLXN, ACVR2A, C9orf72, RC3H1, ZBTB18, UQCRB, SH3RF1, AMOT, LIMS1, REPS2, SBNO1, UHRF2, NR2C2, STK38L, MAML1, GPBP1L1, HGF, TMEM107, EML4, TMSB4X, TXLNG,
TMSB4XP8, DCC, CNOT7, FAM168A, SLC39A10, FGFR1OP2, SMARCC2, GARRE1, GNA12, FNTB, LCORL, RUNX1, CHURC1-FNTB, UBR5, FAM180A, LPCAT3, NEXN, FBXW11, ATAD1, ZMYM2, TFAM, PRKCE, ATP1B4, FXR1, SEMA4F,
PIP4K2C, CRK, ATG16L1, CSNK1A1, SAMD12, MRTFB, PALD1, ITGA3, XIAP, ACVR1C, KMT2D, FAM133A, WAPL, USP9X, BCLAF3, LOX, CRIM1, MCFD2, YWHAZ, KLF12, CELF1, ARID4B, LIFR, OSGIN2, TMED5,
FOXN3, ERBB4, FAM53B, PRTG, CUX1, BRWD3, NACC2, ANKRD52, RPS6KA6, CDC73, SPRY3, TLL1, CBL, LZTS3, SECISBP2L, MAP3K2, BAZ2A, GPR180, SSR1, INO80D, PHLPP2, CBX5, PAPPA, SOCS7

Gene set: hsa-miR-1244
microRNA 1244-1. microRNAs (miRNAs) are short (20-24 nt) non-coding RNAs that are involved in post-transcriptional regulation of gene expression in multicellular organisms by affecting both the stability and translation of mRNAs. miRNAs are transcribed by RNA polymerase II as part of capped and polyadenylated primary transcripts (pri-miRNAs) that can be either protein-coding or non-coding. The primary transcript is cleaved by the Drosha ribonuclease III enzyme to produce an approximately 70-nt stem-loop precursor miRNA (pre-miRNA), which is further cleaved by the cytoplasmic Dicer ribonuclease to generate the mature miRNA and antisense miRNA star (miRNA*) products. The mature miRNA is incorporated into a RNA-induced silencing complex (RISC), which recognizes target mRNAs through imperfect base pairing with the miRNA and most commonly results in translational inhibition or destabilization of the target mRNA. The RefSeq represents the predicted microRNA stem-loop. [provided by RefSeq, Sep 2009] (NCBI Entrez Gene Database, 100302285)
Link: http://www.targetscan.org/cgi-bin/targetscan/vert_70/targetscan.cgi?mirg=hsa-miR-1244
